liver right lobe
Mus musculus, Alliance of Genome Resources curated wild-type expression

Identifier: EMAPA:18311
Parent terms: part of liver lobe
Aspect: anatomical structure

Genes expressed here (134):
- Amfr (autocrine motility factor receptor): (TS23, RNA in situ) PMID:21267068
- Ubac1 (ubiquitin associated domain containing 1): (TS23, RNA in situ) PMID:21267068
- Psph (phosphoserine phosphatase): (TS23, RNA in situ) PMID:21267068
- Hgfac (hepatocyte growth factor activator): (TS23, RNA in situ) PMID:21267068
- Ltf (lactotransferrin): (TS23, RNA in situ) PMID:21267068
- Hspa4l (heat shock protein 4 like): (TS23, RNA in situ) PMID:21267068
- Mt2 (metallothionein 2): (TS23, RNA in situ) PMID:21267068
- Slc6a13 (solute carrier family 6 (neurotransmitter transporter, GABA), member 13): (TS23, RNA in situ) PMID:21267068
- Trpc6 (transient receptor potential cation channel, subfamily C, member 6): (TS23, RNA in situ) PMID:21267068
- Serpina1e (serine (or cysteine) peptidase inhibitor, clade A, member 1E): (TS23, RNA in situ) PMID:21267068
- Fam180a (family with sequence similarity 180, member A): (TS23, RNA in situ) PMID:21267068
- Slc1a5 (solute carrier family 1 (neutral amino acid transporter), member 5): (TS23, RNA in situ) PMID:21267068
- Timd2 (T cell immunoglobulin and mucin domain containing 2): (TS23, RNA in situ) PMID:21267068
- Klkb1 (kallikrein B, plasma 1): (TS23, RNA in situ) PMID:21267068
- Adi1 (acireductone dioxygenase 1): (TS23, RNA in situ) PMID:21267068
- Elovl2 (ELOVL fatty acid elongase 2): (TS23, RNA in situ) PMID:21267068
- Clp1 (CLP1, cleavage and polyadenylation factor I subunit): (TS23, RNA in situ) PMID:21267068
- Dnajc12 (DnaJ heat shock protein family (Hsp40) member C12): (TS23, RNA in situ) PMID:21267068
- Unkl (unkempt family like zinc finger): (TS23, RNA in situ) PMID:21267068
- Parvb (parvin, beta): (TS23, RNA in situ) PMID:21267068
- Rcc2 (regulator of chromosome condensation 2): (TS23, RNA in situ) PMID:21267068
- Fggy (FGGY carbohydrate kinase domain containing): (TS23, RNA in situ) PMID:21267068
- Plac8 (placenta-specific 8): (TS23, RNA in situ) PMID:21267068
- Nudt19 (nudix hydrolase 19): (TS23, RNA in situ) PMID:21267068
- Frrs1 (ferric-chelate reductase 1): (TS23, RNA in situ) PMID:21267068
- Dapp1 (dual adaptor for phosphotyrosine and 3-phosphoinositides 1): (TS23, RNA in situ) PMID:21267068
- Lbp (lipopolysaccharide binding protein): (TS23, RNA in situ) PMID:21267068
- F11 (coagulation factor XI): (TS23, RNA in situ) PMID:21267068
- Alox12 (arachidonate 12-lipoxygenase): (TS23, RNA in situ) PMID:21267068
- Ninl (ninein-like): (TS23, RNA in situ) PMID:21267068
- Slc6a9 (solute carrier family 6 (neurotransmitter transporter, glycine), member 9): (TS23, RNA in situ) PMID:21267068
- Cdca3 (cell division cycle associated 3): (TS23, RNA in situ) PMID:21267068
- Cacybp (calcyclin binding protein): (TS23, RNA in situ) PMID:21267068
- Gdap2 (ganglioside-induced differentiation-associated-protein 2): (TS23, RNA in situ) PMID:21267068
- Cd47 (CD47 antigen (Rh-related antigen, integrin-associated signal transducer)): (TS23, RNA in situ) PMID:21267068
- F13b (coagulation factor XIII, beta subunit): (TS23, RNA in situ) PMID:21267068
- Cdkn2d (cyclin dependent kinase inhibitor 2D): (TS23, RNA in situ) PMID:21267068
- Melk (maternal embryonic leucine zipper kinase): (TS23, RNA in situ) PMID:21267068
- Apoo (apolipoprotein O): (TS23, RNA in situ) PMID:21267068
- Gckr (glucokinase regulatory protein): (TS23, RNA in situ) PMID:21267068
- Dnajc22 (DnaJ heat shock protein family (Hsp40) member C22): (TS23, RNA in situ) PMID:21267068
- Ces1d (carboxylesterase 1D): (TS23, RNA in situ) PMID:21267068
- Hemgn (hemogen): (TS23, RNA in situ) PMID:21267068
- Phyh (phytanoyl-CoA hydroxylase): (TS23, RNA in situ) PMID:21267068
- Igfbp1 (insulin-like growth factor binding protein 1): (TS23, RNA in situ) PMID:21267068
- F2rl3 (F2R like thrombin or trypsin receptor 3): (TS23, RNA in situ) PMID:21267068
- Ndufaf4 (NADH:ubiquinone oxidoreductase complex assembly factor 4): (TS23, RNA in situ) PMID:21267068
- Acp5 (acid phosphatase 5, tartrate resistant): (TS23, RNA in situ) PMID:21267068
- Slc25a1 (solute carrier family 25 (mitochondrial carrier, citrate transporter), member 1): (TS23, RNA in situ) PMID:21267068
- Serpina1a (serine (or cysteine) peptidase inhibitor, clade A, member 1A): (TS23, RNA in situ) PMID:21267068
- Nmnat3 (nicotinamide nucleotide adenylyltransferase 3): (TS23, RNA in situ) PMID:21267068
- Art4 (ADP-ribosyltransferase 4): (TS23, RNA in situ) PMID:21267068
- Apoe (apolipoprotein E): (TS23, RNA in situ) PMID:21267068
- Gclm (glutamate-cysteine ligase, modifier subunit): (TS23, RNA in situ) PMID:21267068
- Smim3 (small integral membrane protein 3): (TS23, RNA in situ) PMID:21267068
- F5 (coagulation factor V): (TS23, RNA in situ) PMID:21267068
- Tm9sf2 (transmembrane 9 superfamily member 2): (TS23, RNA in situ) PMID:21267068
- Rgcc (regulator of cell cycle): (TS23, RNA in situ) PMID:21267068
- 2810459M11Rik (RIKEN cDNA 2810459M11 gene): (TS23, RNA in situ) PMID:21267068
- Samd14 (sterile alpha motif domain containing 14): (TS23, RNA in situ) PMID:21267068
- Fkbp11 (FK506 binding protein 11): (TS23, RNA in situ) PMID:21267068
- Tex2 (testis expressed gene 2): (TS23, RNA in situ) PMID:21267068
- Tal1 (T cell acute lymphocytic leukemia 1): (TS23, RNA in situ) PMID:21267068
- Alox5ap (arachidonate 5-lipoxygenase activating protein): (TS23, RNA in situ) PMID:21267068
- Gphr (golgi pH regulator): (TS23, RNA in situ) PMID:21267068
- Gnl3 (guanine nucleotide binding protein nucleolar 3): (TS23, RNA in situ) PMID:21267068
- Add2 (adducin 2): (TS23, RNA in situ) PMID:21267068
- Serinc3 (serine incorporator 3): (TS23, RNA in situ) PMID:21267068
- U2af2 (U2 small nuclear ribonucleoprotein auxiliary factor (U2AF) 2): (TS23, RNA in situ) PMID:21267068
- Hpd (4-hydroxyphenylpyruvic acid dioxygenase): (TS23, RNA in situ) PMID:21267068
- Maob (monoamine oxidase B): (TS23, RNA in situ) PMID:21267068
- Epb42 (erythrocyte membrane protein band 4.2): (TS23, RNA in situ) PMID:21267068
- Ptgs1 (prostaglandin-endoperoxide synthase 1): (TS23, RNA in situ) PMID:21267068
- Stxbp2 (syntaxin binding protein 2): (TS23, RNA in situ) PMID:21267068
- Cfp (complement factor properdin): (TS23, RNA in situ) PMID:21267068
- Dennd4a (DENN domain containing 4A): (TS23, RNA in situ) PMID:21267068
- Mthfd1 (methylenetetrahydrofolate dehydrogenase (NADP+ dependent), methenyltetrahydrofolate cyclohydrolase, formyltetrahydrofolate synthase): (TS23, RNA in situ) PMID:21267068
- Gpam (glycerol-3-phosphate acyltransferase, mitochondrial): (TS23, RNA in situ) PMID:21267068
- Ces2g (carboxylesterase 2G): (TS23, RNA in situ) PMID:21267068
- Serpina1b (serine (or cysteine) preptidase inhibitor, clade A, member 1B): (TS23, RNA in situ) PMID:21267068
- Ghitm (growth hormone inducible transmembrane protein): (TS23, RNA in situ) PMID:21267068
- Tars1 (threonyl-tRNA synthetase 1): (TS23, RNA in situ) PMID:21267068
- Cd200r1 (CD200 receptor 1): (TS23, RNA in situ) PMID:21267068
- Txnrd2 (thioredoxin reductase 2): (TS23, RNA in situ) PMID:21267068
- Paqr9 (progestin and adipoQ receptor family member IX): (TS23, RNA in situ) PMID:21267068
- Ifnar2 (interferon (alpha and beta) receptor 2): (TS23, RNA in situ) PMID:21267068
- Rlig1 (RNA 5'-phosphate and 3'-OH ligase 1): (TS23, RNA in situ) PMID:21267068
- Itih1 (inter-alpha trypsin inhibitor, heavy chain 1): (TS23, RNA in situ) PMID:21267068
- Anpep (alanyl aminopeptidase, membrane): (TS23, RNA in situ) PMID:21267068
- Akr1c6 (aldo-keto reductase family 1, member C6): (TS23, RNA in situ) PMID:21267068
- Cxcl5 (C-X-C motif chemokine ligand 5): (TS23, RNA in situ) PMID:21267068
- Rasa3 (RAS p21 protein activator 3): (TS23, RNA in situ) PMID:21267068
- Ifi47 (interferon gamma inducible protein 47): (TS23, RNA in situ) PMID:21267068
- Clec12a (C-type lectin domain family 12, member a): (TS23, RNA in situ) PMID:21267068
- Kcnj5 (potassium inwardly-rectifying channel, subfamily J, member 5): (TS23, RNA in situ) PMID:21267068
- Prim2 (DNA primase, p58 subunit): (TS23, RNA in situ) PMID:21267068
- Slc41a3 (solute carrier family 41, member 3): (TS23, RNA in situ) PMID:21267068
- Pigq (phosphatidylinositol glycan anchor biosynthesis, class Q): (TS23, RNA in situ) PMID:21267068
- Cdr2 (cerebellar degeneration-related 2): (TS23, RNA in situ) PMID:21267068
- Hgd (homogentisate 1, 2-dioxygenase): (TS23, RNA in situ) PMID:21267068
- Mrto4 (mRNA turnover 4, ribosome maturation factor): (TS23, RNA in situ) PMID:21267068
- Dgat2 (diacylglycerol O-acyltransferase 2): (TS23, RNA in situ) PMID:21267068
- Tfrc (transferrin receptor): (TS23, RNA in situ) PMID:21267068
- Rcl1 (RNA terminal phosphate cyclase-like 1): (TS23, RNA in situ) PMID:21267068
- Gcat (glycine C-acetyltransferase (2-amino-3-ketobutyrate-coenzyme A ligase)): (TS23, RNA in situ) PMID:21267068
- Bhmt2 (betaine-homocysteine methyltransferase 2): (TS23, RNA in situ) PMID:21267068
- Spta1 (spectrin alpha, erythrocytic 1): (TS23, RNA in situ) PMID:21267068
- Stom (stomatin): (TS23, RNA in situ) PMID:21267068
- Pter (phosphotriesterase related): (TS23, RNA in situ) PMID:21267068
- Isca1 (iron-sulfur cluster assembly 1): (TS23, RNA in situ) PMID:21267068
- Xrcc6 (X-ray repair cross complementing 6): (TS23, RNA in situ) PMID:21267068
- Ambp (alpha 1 microglobulin/bikunin precursor): (TS23, RNA in situ) PMID:21267068
- Rpl8 (ribosomal protein L8): (TS23, RNA in situ) PMID:21267068
- Btk (Bruton agammaglobulinemia tyrosine kinase): (TS23, RNA in situ) PMID:21267068
- Gtf2e2 (general transcription factor II E, polypeptide 2 (beta subunit)): (TS23, RNA in situ) PMID:21267068
- Cyp2d13 (cytochrome P450, family 2, subfamily d, polypeptide 13): (TS23, RNA in situ) PMID:21267068
- Arl11 (ADP-ribosylation factor-like 11): (TS23, RNA in situ) PMID:21267068
- Psmc4 (proteasome (prosome, macropain) 26S subunit, ATPase, 4): (TS23, RNA in situ) PMID:21267068
- F2rl2 (coagulation factor II thrombin receptor like 2): (TS23, RNA in situ) PMID:21267068
- Pnp (purine-nucleoside phosphorylase): (TS23, RNA in situ) PMID:21267068
- Sema4g (sema domain, immunoglobulin domain (Ig), transmembrane domain (TM) and short cytoplasmic domain, (semaphorin) 4G): (TS23, RNA in situ) PMID:21267068
- Gpd1 (glycerol-3-phosphate dehydrogenase 1 (soluble)): (TS23, RNA in situ) PMID:21267068
- Orc6 (origin recognition complex, subunit 6): (TS23, RNA in situ) PMID:21267068
- Spdl1 (spindle apparatus coiled-coil protein 1): (TS23, RNA in situ) PMID:21267068
- Hpx (hemopexin): (TS23, RNA in situ) PMID:21267068
- Unc119 (unc-119 lipid binding chaperone): (TS23, RNA in situ) PMID:21267068
- Kcnk6 (potassium inwardly-rectifying channel, subfamily K, member 6): (TS23, RNA in situ) PMID:21267068
- Steap3 (STEAP family member 3): (TS23, RNA in situ) PMID:21267068
- Adgrg1 (adhesion G protein-coupled receptor G1): (TS23, RNA in situ) PMID:21267068
- Slpi (secretory leukocyte peptidase inhibitor): (TS23, RNA in situ) PMID:21267068
- Copb2 (COPI coat complex subunit beta 2): (TS23, RNA in situ) PMID:21267068
- Nt5c3 (5'-nucleotidase, cytosolic III): (TS23, RNA in situ) PMID:21267068
- Rassf6 (Ras association (RalGDS/AF-6) domain family member 6): (TS23, RNA in situ) PMID:21267068
- C1qtnf12 (C1q and tumor necrosis factor related 12): (TS23, RNA in situ) PMID:21267068
